# segmental intercostal artery

Organism: Danio rerio
Source: Alliance of Genome Resources curated wild-type expression
Aspect: zebrafish anatomy

Genes expressed here (3):
- kdrl (kinase insert domain receptor like): (Pharyngula:Prim-5, RNA in situ) PMID:15644413
- fli1 (Fli-1 proto-oncogene, ETS transcription factor): (Pharyngula:Prim-5, RNA in situ) PMID:15644413
- tie1 (tyrosine kinase with immunoglobulin-like and EGF-like domains 1): (Pharyngula:Prim-5, RNA in situ) PMID:15644413

Identifier: ZFA:0000677
Synonyms: segmental intercostal arteries
Parent terms: is a artery
